microRNA set: detection of diacyl bacterial lipopeptide (GO:0042496)
Species: Rattus norvegicus
Database: miEAA, GO Annotations indirect mature

microRNAs (2):
rno-miR-144-3p, rno-miR-344b-1-3p
